Organism: Mus musculus
Source: miEAA, GO Annotations indirect mature

microRNAs (1):
mmu-miR-3473c

microRNA set: sulfate transmembrane transport (GO:1902358)
